mannosyltransferase activity
Pseudomonas aeruginosa PAO1, Gene Ontology annotations

Catalysis of the transfer of a mannosyl group to an acceptor molecule, typically another carbohydrate or a lipid.

Identifier: GO:0000030
Parent terms: is a hexosyltransferase activity
Aspect: molecular function
Evidence codes: IDA direct assay; IEA electronic annotation

Genes annotated directly (3):
- wbpZ (glycosyltransferase WbpZ): enables, IDA PMID:25845842
- PA4818 (hypothetical protein): enables, IEA
- arnT (4-amino-4-deoxy-L-arabinose lipid A transferase): enables, IEA
